# DNA-binding transcription activator activity, RNA polymerase II-specific

Organism: Schizosaccharomyces pombe
Source: Gene Ontology annotations
Aspect: molecular function
Evidence codes: EXP inferred from experiment; IBA biological aspect of ancestor; IDA direct assay; IEA electronic annotation; IMP mutant phenotype; IPI physical interaction; ISM sequence model; ISO sequence orthology; ISS sequence or structural similarity; TAS traceable author statement

A DNA-binding transcription factor activity that activates or increases transcription of specific gene sets transcribed by RNA polymerase II.

Genes annotated directly (49):
- cbf11 (DNA-binding transcription factor, CBF1/Su(H)/LAG-1 family Cbf11): enables, IMP PMID:23555033; IMP (has input fsh2) PMID:26366556; IMP (has input cut6) PMID:26366556; IMP (has input lcf1) PMID:26366556; 8 more
- reb1 (RNA polymerase I transcription termination factor/ RNA polymerase II transcription factor Reb1): enables, IMP (has input srw1) PMID:21118960
- sre2 (membrane-tethered transcription factor): enables, ISS
- klf1 (DNA-binding transcription factor, zf-fungal binuclear cluster type Klf1): enables, ISM
- mat1-Mi (M-specific transcription factor Mi): contributes to, EXP (has input mei3; part of cell cycle switching, mitotic to meiotic cell cycle) PMID:30089908
- gaf1 (DNA-binding transcription factor, nutrient sensing, zf-GATA-type Gaf1): enables, IPI with isp7 (happens during cellular response to nitrogen starvation; has input isp7) PMID:26152587
- cdc10 (DNA-binding transcription factor, MBF transcription factor complex subunit Cdc10): contributes to, EXP (happens during mitotic G1 phase; part of positive regulation of transcription by RNA polymerase II) PMID:9303312 | enables, IMP (has input cig2) PMID:11781565; IMP (has input cdt2) PMID:12871901; EXP (has input cdc22) PMID:14648198; EXP (has input rec8) PMID:14648198; 89 more
- php5 (CCAAT-binding factor complex histone fold subunit Php5): contributes to, IMP (part of regulation of aerobic respiration) PMID:9372932
- dal81 (transcription factor): enables, ISM
- fkh2 (DNA-binding forkhead transcription factor Fkh2): enables, IMP PMID:15195092; IMP (happens during mitotic M phase; has input plo1) PMID:15195092; IMP (happens during mitotic M phase; has input myp2) PMID:15195092; IMP (happens during mitotic M phase; has input klp5) PMID:15195092; 2 more
- fhl1 (DNA-binding forkhead transcription factor for ribosomal proteins Fhl1): enables, IMP (has input rps1502) PMID:38051102; IMP (has input rps601) PMID:38051102; IMP (has input rps1102) PMID:38051102; IMP (has input rpl44) PMID:38051102; 49 more
- cuf1 (Cu-sensing transcription factor Cuf1): enables, IDA (has input ctr4; part of cellular response to copper ion starvation) PMID:12578838; IMP (has input ctr5; part of cellular response to copper ion starvation) PMID:24569997; IMP (has input ctr6; part of cellular response to copper ion starvation) PMID:24569997; IMP (has input ctr4; part of cellular response to copper ion starvation) PMID:24569997; 1 more
- prr1 (stress-responsive DNA-binding transcription factor Prr1): enables, IDA (has input ste11; part of positive regulation of conjugation with cellular fusion) PMID:11129048; IEA
- thi1 (DNA-binding transcription factor Thi1): enables, IMP (has input nmt1) PMID:8163491
- pho7 (transcription factor Pho1): enables, IMP (happens during cellular response to iron ion starvation; has input fio1) PMID:23231582; IMP (happens during cellular response to phosphate starvation; has input atd1) PMID:23231582; IMP (happens during cellular response to phosphate starvation; has input tgp1) PMID:23231582; IMP (happens during cellular response to phosphate starvation; has input pho84) PMID:23231582; 13 more
- res2 (MBF transcription factor complex subunit Res2): enables, EXP (has input cdc22) PMID:14648198; EXP (has input rec8) PMID:14648198; EXP (has input rec11) PMID:14648198; IMP (has input cig2) PMID:7909513; 2 more
- sak1 (DNA-binding transcription factor Sak1): enables, IMP PMID:25908789
- pcr1 (DNA-binding transcription factor Pcr1): enables, EXP (has input ade6) PMID:15292231; IDA (has input cgs2; part of negative regulation of adenylate cyclase-activating glucose-activated G protein-coupled receptor signaling pathway) PMID:15448137; IMP (happens during cellular response to glucose starvation; has input agl1) PMID:24224056; IMP (happens during cellular response to glucose starvation; has input fbp1) PMID:24224056; 4 more
- teb1 (Myb family telomere binding protein): enables, IDA PMID:23314747
- thi5 (DNA-binding transcription factor Thi5): enables, EXP (has input nmt1; part of positive regulation of thiamine biosynthetic process) PMID:16874521; IMP (has input nmt1) PMID:16874521
- cbf12 (DNA-binding transcription factor, CBF1/Su(H)/LAG-1 family Cbf12): enables, IMP PMID:23555033; IEA
- hsf1 (DNA-binding transcription factor Hsf1): enables, IMP (has input ecl2) PMID:21072667; IEA
- res1 (MBF transcription factor complex subunit Res1): contributes to, EXP (happens during mitotic G1 phase; part of positive regulation of transcription by RNA polymerase II) PMID:9303312 | enables, IMP (has input cdc22; part of positive regulation of transcription by RNA polymerase II) PMID:7739540; IMP (has input cig2) PMID:7909513; IBA; IEA
- ste11 (DNA-binding transcription factor Ste11): enables, IDA (has input rad24) PMID:10908327; IDA (has input dmc1) PMID:10908327; IDA (has input ste11) PMID:10982411; IDA (has input rgs1) PMID:11554925; 2 more
- phx1 (DNA-binding transcription factor, stationary phase-specific Phx1): enables, EXP (happens during cellular response to starvation; has input pdc202) PMID:25102102; EXP (happens during cellular response to starvation; has input pdc201) PMID:25102102
- rst2 (DNA-binding transcription factor, glucose starvation sensing, Rst2): enables, IDA (has input ste11; part of positive regulation of conjugation with cellular fusion) PMID:10982411; IMP (has input ste11) PMID:10982411; IDA (happens during cellular response to glucose starvation; has input ste11; part of positive regulation of conjugation with cellular fusion) PMID:11739717; IDA (happens during cellular response to glucose starvation; has input fbp1; part of positive regulation of gluconeogenesis) PMID:11739717; 5 more
- mei4 (DNA-binding forkhead transcription factor, meiotic Mei4): enables, IMP (has input SPOM_SPAC16E8.05C) PMID:10747048; IMP (has input spn5) PMID:10747048; IMP (has input mde5) PMID:10747048; IMP (has input spn7) PMID:10747048; 12 more
- deb1 (DNA-binding transcription factor Deb1/Rdp1): enables, IDA (has input rad51) PMID:11073995
- toe1 (protein toe1): enables, IMP (has input urg2) PMID:23695302; IMP (has input urg3) PMID:23695302; IMP (has input urg1) PMID:23695302; IMP (has input uck2) PMID:23695302; 1 more
- prz1 (calcineurin-responsive transcription factor Prz1): enables, IDA (has input prz1) PMID:16928959; IDA (has input ncs1) PMID:20018864; IBA
- php3 (CCAAT-binding factor complex subunit Php3): enables, IEA
- zip1 (DNA-binding transcription factor Zip1): enables, IDA (happens during cellular response to sulfur starvation; has input ecl1) PMID:28388826; IBA
- fil1 (zf-GATA type transcription factor): enables, IDA (happens during cellular response to amino acid starvation; has input arg1; part of positive regulation of transcription by RNA polymerase II) PMID:29432178; IDA (happens during cellular response to amino acid starvation; has input leu2; part of positive regulation of transcription by RNA polymerase II) PMID:29432178; IDA (happens during cellular response to amino acid starvation; has input asn1; part of positive regulation of transcription by RNA polymerase II) PMID:29432178; EXP (has input ecl1) PMID:33970532
- ams2 (GATA-type transcription factor Ams2): enables, EXP (happens during mitotic S phase; has input hhf1; part of positive regulation of transcription by RNA polymerase II) PMID:17452352; EXP (happens during mitotic S phase; has input hht1; part of positive regulation of transcription by RNA polymerase II) PMID:17452352; IMP PMID:27901072
- mbx1 (DNA-binding transcription factor, MADS-box Mbx1): enables, IDA (has input ecm33) PMID:20032302
- php2 (CCAAT-binding factor complex subunit Php2): enables, IMP (has input fbp1) PMID:11238405; IDA PMID:16963626; IMP (happens during cellular response to nitrogen starvation; has input pcl1) PMID:16963626; IMP (happens during cellular response to nitrogen starvation; has input tim18) PMID:16963626; 5 more
- sep1 (DNA-binding forkhead transcription factor Sep1): enables, IMP PMID:15195092; IMP (happens during mitotic M phase; has input plo1) PMID:15195092; IMP (happens during mitotic M phase; has input myp2) PMID:15195092; IMP (happens during mitotic M phase; has input klp5) PMID:15195092; 6 more
- toe2 (protein toe2): enables, IMP (has input SPOM_SPBC3H7.05C) PMID:23695302
- atf1 (Atf-CREB family transcription factor Atf1): enables, IDA (has input ctt1) PMID:10731689; IMP (has input ish1) PMID:11751918; IDA (has input ntp1) PMID:15164362; EXP (has input ade6) PMID:15292231; 15 more
- sre1 (transcription factor Sre1): enables, IMP PMID:16537923; IMP (happens during cellular response to hypoxia; has input ppr5) PMID:16537923; IMP (happens during cellular response to hypoxia; has input mug65) PMID:16537923; IMP (happens during cellular response to hypoxia; has input erg11) PMID:16537923; 111 more
- map1 (DNA-binding transcription factor, MADS-box Map1): enables, IMP PMID:8668157
- esc1 (transcription factor Esc1): enables, TAS PMID:8381348
- pap1 (DNA-binding transcription factor, oxidative stress-responsive Pap1/Caf3): enables, IDA (has input ctt1) PMID:10731689; IDA (has input obr1) PMID:1448080; IMP (happens during cellular response to oxidative stress; has input pof14) PMID:17016471; EXP PMID:27664222; 15 more
- sfp1 (transcription factor Sfp1): enables, IMP (has input rpp203) PMID:38051102; IMP (has input noc201) PMID:38051102; IMP (has input ubi1) PMID:38051102; IMP (has input gar2) PMID:38051102; 118 more
- stb3 (DNA-binding transcription factor Stb3): enables, ISO; IBA
- cuf2 (Cu metalloregulatory transcription factor Cuf2): enables, EXP (happens during meiosis II cell cycle phase; has input mfr1; part of positive regulation of transcription by RNA polymerase II) PMID:23628763; IEA
- mat1-Mc (M-specific transcription factor Mc): enables, IDA (has input mfm1) PMID:9233811; IBA
- mat3-Mc (mating type M-specific HMG-box DNA-binding transcription factor Mc at silenced MAT3 locus): enables, IBA
- ace2 (DNA-binding transcription factor Ace2): enables, IMP (has input agn1) PMID:15689498; IMP (has input adg2) PMID:15689498; IMP (has input eng1) PMID:15689498; IMP (has input adg1) PMID:15689498; 4 more

Identifier: GO:0001228
Synonyms: RNA polymerase II transcription regulatory region sequence-specific DNA binding transcription factor activity involved in positive regulation of transcription; transcriptional activator activity, RNA polymerase II transcription regulatory region sequence-specific DNA binding
Parent terms: is a DNA-binding transcription factor activity, RNA polymerase II-specific; is a DNA-binding transcription activator activity
